LINC02736
Homo sapiens, Enrichr library lncHUB lncRNA Co-Expression

Set type: genes whose expression correlates most with the named gene across public RNA-seq samples
Resource: https://amp.pharm.mssm.edu/lnchub/

Genes (100):
- AAMDC (adipogenesis associated Mth938 domain containing)
- AKAP8L (A-kinase anchoring protein 8 like)
- AS3MT (arsenite methyltransferase)
- ATXN7L2 (ataxin 7 like 2)
- B3GNT9 (UDP-GlcNAc:betaGal beta-1,3-N-acetylglucosaminyltransferase 9)
- BORCS7-ASMT (BORCS7-ASMT readthrough (NMD candidate))
- C2CD2 (C2 calcium dependent domain containing 2)
- CBLN3 (cerebellin 3 precursor)
- CCDC116 (coiled-coil domain containing 116)
- CDKN1C (cyclin dependent kinase inhibitor 1C)
- CENPT (centromere protein T)
- CIB4 (calcium and integrin binding family member 4)
- CIMIP2B (ciliary microtubule inner protein 2B)
- COQ10A (coenzyme Q10A)
- CREM (cAMP responsive element modulator)
- CWC15 (CWC15 spliceosome associated protein)
- CYB5B (cytochrome b5 type B)
- CYP17A1 (cytochrome P450 family 17 subfamily A member 1)
- CYP21A2 (cytochrome P450 family 21 subfamily A member 2)
- DAND5 (DAN domain BMP antagonist family member 5)
- DHCR7 (7-dehydrocholesterol reductase)
- ERG28 (ergosterol biosynthesis 28 homolog)
- EXOC3L1 (exocyst complex component 3 like 1)
- EXOSC6 (exosome component 6)
- FAM43B (family with sequence similarity 43 member B)
- FATE1 (fetal and adult testis expressed 1)
- FDX1 (ferredoxin 1)
- FHOD1 (formin homology 2 domain containing 1)
- FOXO4 (forkhead box O4)
- GADD45GIP1 (GADD45G interacting protein 1)
- GRK4 (G protein-coupled receptor kinase 4)
- HSPB6 (heat shock protein family B (small) member 6)
- IDI1 (isopentenyl-diphosphate delta isomerase 1)
- IKZF4 (IKAROS family zinc finger 4)
- ISYNA1 (inositol-3-phosphate synthase 1)
- KCNK3 (potassium two pore domain channel subfamily K member 3)
- KCTD19 (potassium channel tetramerization domain containing 19)
- KLHDC8B (kelch domain containing 8B)
- LDLR (low density lipoprotein receptor)
- LILRB5 (leukocyte immunoglobulin like receptor B5)
- LMF1 (lipase maturation factor 1)
- LONP1 (lon peptidase 1, mitochondrial)
- MAMSTR (MEF2 activating motif and SAP domain containing transcriptional regulator)
- MAP3K15 (mitogen-activated protein kinase kinase kinase 15)
- MC2R (melanocortin 2 receptor)
- MIGA2 (mitoguardin 2)
- MPV17L2 (MPV17 mitochondrial inner membrane protein like 2)
- MTRNR2L10 (MT-RNR2 like 10 (pseudogene))
- MVK (mevalonate kinase)
- NME4 (NME/NM23 nucleoside diphosphate kinase 4)
- NPIPA2 (nuclear pore complex interacting protein family member A2)
- NPIPA8 (nuclear pore complex interacting protein family member A8)
- NR5A1 (nuclear receptor subfamily 5 group A member 1)
- NRK (Nik related kinase)
- NTN5 (netrin 5)
- NUTF2 (nuclear transport factor 2)
- PDZD7 (PDZ domain containing 7)
- PEG3 (paternally expressed 3)
- PHAF1 (phagophore assembly factor 1)
- PLD5 (phospholipase D family member 5)
- PNKP (polynucleotide kinase 3'-phosphatase)
- POR (cytochrome p450 oxidoreductase)
- PPIF (peptidylprolyl isomerase F)
- PPP2R2D (protein phosphatase 2 regulatory subunit Bdelta)
- PRKACA (protein kinase cAMP-activated catalytic subunit alpha)
- PTS (6-pyruvoyltetrahydropterin synthase)
- RAD23A (RAD23 nucleotide excision repair protein A)
- RCC1L (RCC1 like)
- REXO1 (RNA exonuclease 1 homolog)
- RHBDD2 (rhomboid domain containing 2)
- RIMS2 (regulating synaptic membrane exocytosis 2)
- S1PR3 (sphingosine-1-phosphate receptor 3)
- SCARB1 (scavenger receptor class B member 1)
- SCYL1 (SCY1 like pseudokinase 1)
- SEPTIN12 (septin 12)
- SGSH (N-sulfoglucosamine sulfohydrolase)
- SIGLEC11 (sialic acid binding Ig like lectin 11)
- SLC8B1 (solute carrier family 8 member B1)
- SLC9A5 (solute carrier family 9 member A5)
- SMIM1 (small integral membrane protein 1 (Vel blood group))
- SMIM10L1 (small integral membrane protein 10 like 1)
- SMIM10L2A (small integral membrane protein 10 like 2A)
- SOAT1 (sterol O-acyltransferase 1)
- SPMIP5 (sperm microtubule inner protein 5)
- SRRM3 (serine/arginine repetitive matrix 3)
- SUGP1 (SURP and G-patch domain containing 1)
- TBXA2R (thromboxane A2 receptor)
- TESK1 (testis associated actin remodelling kinase 1)
- TMEM120A (transmembrane protein 120A)
- TRAPPC12 (trafficking protein particle complex subunit 12)
- TRAPPC2B (trafficking protein particle complex subunit 2B)
- TUBB8B (tubulin beta 8B)
- TULP2 (TUB like protein 2)
- TWIST1 (twist family bHLH transcription factor 1)
- WNT1 (Wnt family member 1)
- ZDHHC19 (zDHHC palmitoyltransferase 19)
- ZNF160 (zinc finger protein 160)
- ZNF415 (zinc finger protein 415)
- ZNF487 (zinc finger protein 487)
- ZNF547 (zinc finger protein 547)
